# Leukoencephalopathy

Organism: Homo sapiens
Source: DisGeNET, curated associations
Class: Disease or Syndrome

Associated genes (11):
- CSF1R (colony stimulating factor 1 receptor): score 0.50; CTD; 1 papers
- COL4A1 (collagen type IV alpha 1 chain): score 0.48; CTD; 1 papers
- TYMP (thymidine phosphorylase): score 0.42; GENOMICS_ENGLAND; 1 papers
- SCP2 (sterol carrier protein 2): score 0.40; CTD; 1 papers
- APP (amyloid beta precursor protein): score 0.30; GENOMICS_ENGLAND; 1 papers
- RHOA (ras homolog family member A): score 0.30; CTD; 1 papers
- DPYD (dihydropyrimidine dehydrogenase): score 0.30; CTD; 1 papers
- MTHFR (methylenetetrahydrofolate reductase): score 0.30; CTD; 1 papers
- MTR (5-methyltetrahydrofolate-homocysteine methyltransferase): score 0.30; CTD; 1 papers
- SPP1 (secreted phosphoprotein 1): score 0.30; CTD; 1 papers
- TCN2 (transcobalamin 2): score 0.30; CTD; 1 papers

UMLS: C0270612
